# ATP5J2

Organism: Homo sapiens
Source: miEAA, NPInter mature

microRNAs (21):
hsa-miR-1185-5p, hsa-miR-1258, hsa-miR-125a-3p, hsa-miR-140-3p, hsa-miR-181b-3p, hsa-miR-202-3p, hsa-miR-3201, hsa-miR-326, hsa-miR-330-3p, hsa-miR-337-3p, hsa-miR-34a-3p, hsa-miR-377-3p, hsa-miR-4307, hsa-miR-4326, hsa-miR-450a-1-3p, hsa-miR-488-3p, hsa-miR-541-3p, hsa-miR-608, hsa-miR-622, hsa-miR-651-5p, hsa-miR-891a-5p
